Organism: Homo sapiens
Source: DisGeNET, all sources
Class: Disease or Syndrome

Score below 0.1, mostly text-mined (7):
- HLA-A (major histocompatibility complex, class I, A)
- IFNG (interferon gamma)
- IL1B (interleukin 1 beta)
- IL17A (interleukin 17A)
- CLEC7A (C-type lectin domain containing 7A)
- NLRP3 (NLR family pyrin domain containing 3)
- RNA28SN5 (RNA, 28S ribosomal N5)

Disease: Chromoblastomycosis
UMLS: C0008582
